palmoplantar keratoderma, Nagashima type
Homo sapiens, GenCC gene-disease validity submissions

Identifier: MONDO:0014272

Genes (1):
- SERPINB7 (serpin family B member 7): strong (autosomal recessive, Genomics England PanelApp); strong (autosomal recessive, Labcorp Genetics (formerly Invitae)) PMID:24207119 PMID:24514002; supportive (autosomal recessive, Orphanet) PMID:24207119; strong (autosomal recessive, PanelApp Australia) PMID:24207119 PMID:24514002; 1 more
